# absent tibia

Organism: Mus musculus
Source: Mouse Genome Informatics, Mammalian Phenotype annotations of single-gene genotypes

missing the medial and larger of the two bones of the lower leg

Genes whose perturbation gives this phenotype (11):
- Lx (luxate): Lx/Lx PMID:24539709
- Shh (sonic hedgehog signaling molecule): Shh<tm1Chg>/Shh<tm1Chg> PMID:8837770
- Cert1 (ceramide transporter 1): Cert1<tm1a(KOMP)Wtsi>/Cert1<tm1a(KOMP)Wtsi>
- Spgl: Spgl/Spgl
- Rab23 (RAB23, member RAS oncogene family): Rab23<opb>/Rab23<opb> PMID:7720556
- Wdr19 (WD repeat domain 19): Wdr19<twto>/Wdr19<twto> PMID:22228095
- Tba: Tba/Tba<+>
- Sp8 (trans-acting transcription factor 8): Sp8<tm1Smb>/Sp8<tm1Smb> PMID:14526104
- Dh (dominant hemimelia): Dh/Dh; Dh/Dh<+> PMID:14444358; Dh/Dh<+> PMID:10590396
- Gli3 (GLI-Kruppel family member GLI3): Gli3<Xt>/Gli3<+> PMID:17400206; Gli3<tm2Blnw>/Gli3<tm2Blnw> PMID:17400206; Gli3<Xt-J>/Gli3<Xt-J> PMID:17400206; 2 more
- Rspo2 (R-spondin 2): Rspo2<ftls>/Rspo2<ftls> PMID:22610508

Identifier: MP:0002728
Synonyms: absence of tibia
Parent terms: is a abnormal tibia morphology
